Organism: Homo sapiens
Source: Enrichr library Rare Diseases AutoRIF Gene Lists
Set type: genes associated with a disease
Resource: https://amp.pharm.mssm.edu/geneshot/

Genes (110):
PEX6 CLCN2 NES POLR3B M6PR IL10 AMN CD68 LMNA SDHA OLIG2 TNF HEPACAM GPR65 POLR3A TUBB4A POMC REN IGF2R STAR HP SUMF1 TRIO MALL MARCO
CLC GSTP1 IBA57 NFU1 UBC MTR ABR SDHB MBP GAA GJC2 PTEN MAL CD34 TREX1 NUCLEOLIN MAG APOE TRPV4 CA1 HTRA1 BOLA3 CSF1R GJB1 SURF1
CSF3R SDHD SMPD1 CAST CCL2 AIMP1 AARS2 MYC PRKN HYCC1 MLC1 HSPD1 CD4 EIF2B3 CYP27A1 ASPNAT HLA-A GALC LMNB1 MTHFR GAL FA2H CTNS ANG SLC16A2
COL4A1 ABCD1 PIP NKX6-2 NOTCH3 ARSA TMEM106B CCL4 STAM GBE1 C6 TG PLP1 PEX1 SAMHD1 ISCA1 CASP3 GCDH PML MIP ISCA2 SDHC SOX10 ATF4 NOS2
ASPA SCT EIF2B5 GFAP CBS MSC PSAP EIF2B1 POLR1C EIF2B2

Set: Leukodystrophy
